Salmonella enterica subsp. enterica serovar Virchow str. SL491: curated Gene Ontology annotations
Source: UniProt-GOA
Evidence codes: IDA direct assay

carbohydrate catabolic process (biological process, GO:0016052)
- SeV_A0456 (D-galactonate dehydratase family member SeV_A0456): involved in, IDA PMID:24697546

gluconate dehydratase activity (molecular function, GO:0047929)
- SeV_A0456: enables, IDA PMID:24697546

magnesium ion binding (molecular function, GO:0000287)
- SeV_A0456: enables, IDA PMID:24697546
